Organism: Homo sapiens
Source: Gene Ontology annotations
Aspect: molecular function
Evidence codes: IBA biological aspect of ancestor; IDA direct assay; IEA electronic annotation; ISS sequence or structural similarity; NAS non-traceable author statement; TAS traceable author statement

Genes annotated directly (14):
- TNFAIP6 (TNF alpha induced protein 6): enables, TAS PMID:1730767; IDA PMID:26468290; IDA PMID:26823460; IEA
- HYAL2 (hyaluronidase 2): enables, IDA (occurs in bronchial epithelial cell) PMID:12676986; IDA (occurs in platelet) PMID:19443707
- IMPG1 (interphotoreceptor matrix proteoglycan 1): enables, ISS
- CD44 (CD44 molecule (IN blood group)): enables, IDA PMID:17170110; IDA PMID:17324121; NAS PMID:1991450; IEA; 1 more
- STAB2 (stabilin 2): enables, IEA; ISS
- IMPG2 (interphotoreceptor matrix proteoglycan 2): enables, TAS PMID:10702256; IBA; IEA
- LAYN (layilin): enables, IDA PMID:11294894; IBA
- VCAN (versican): enables, TAS PMID:2583089; IEA
- USP17L24 (ubiquitin specific peptidase 17 like family member 24): enables, IDA PMID:17109758
- CEMIP (cell migration inducing hyaluronidase 1): enables, IDA PMID:23509262; IEA
- ITIH1 (inter-alpha-trypsin inhibitor heavy chain 1): enables, IDA PMID:20463016
- C1QBP (complement C1q binding protein): enables, IDA PMID:8567680
- ITIH2 (inter-alpha-trypsin inhibitor heavy chain 2): enables, IDA PMID:20463016
- LYVE1 (lymphatic vessel endothelial hyaluronan receptor 1): enables, IDA PMID:26823460; IEA; IBA

Genes annotated directly: enables, IEA (10):
- ACAN (aggrecan)
- BCAN (brevican)
- HAPLN1 (hyaluronan and proteoglycan link protein 1)
- HAPLN2 (hyaluronan and proteoglycan link protein 2)
- HAPLN3 (hyaluronan and proteoglycan link protein 3)
- HAPLN4 (hyaluronan and proteoglycan link protein 4)
- HMMR (hyaluronan mediated motility receptor)
- NCAN (neurocan)
- STAB1 (stabilin 1)
- SUSD5 (sushi domain containing 5)

Shown not to apply (2):
- CHODL (chondrolectin): enables, IDA PMID:12079284
- USP17L6P (ubiquitin specific peptidase 17 like family member 6, pseudogene): enables, IDA PMID:17109758

GO term: hyaluronic acid binding
Binding to hyaluronic acid, a polymer composed of repeating dimeric units of glucuronic acid and N-acetyl glucosamine.
Identifier: GO:0005540
Synonyms: hyaluronan binding
Parent terms: is a carboxylic acid binding
